Organism: Rattus norvegicus
Source: Gene Ontology annotations
Aspect: molecular function
Evidence codes: IEA electronic annotation; ISO sequence orthology; ISS sequence or structural similarity

Genes annotated directly (1):
- Got1 (glutamic-oxaloacetic transaminase 1): enables, ISS; IEA; ISO

GO term: (2S)-2-aminobutanoate:2-oxoglutarate transaminase activity
Catalysis of the reaction: (2S)-2-aminobutanoate + 2-oxoglutarate = 2-oxobutanoate + L-glutamate.
Identifier: GO:0120554
Synonyms: 2-aminobutanoate transaminase activity
Parent terms: is a transaminase activity
